Organism: Homo sapiens
Source: Enrichr library ARCHS4 Kinases Coexp
Set type: genes whose expression correlates most with the named gene across public RNA-seq samples
Resource: http://amp.pharm.mssm.edu/archs4

Genes (299):
GMIP, HLA-E, MAP3K2, SPG11, MED13L, PARP14, PLBD1, CD300LB, NBEAL2, CNTRL, MCL1, AHNAK, TMEM154, CLEC12A, ELF1, AC013264.1, ETS1, ARHGAP9, SMG1, RNF169, PICALM, DMXL2, SYK, GCA, CD37,
RP11-488L18.4, ADCY7, OGFRL1, PIKFYVE, MPEG1, STK17B, FCMR, CTD-2207O23.3, RASSF5, DOCK10, ADD3, SLFN5, PREX1, NOD2, RASA3, TXNIP, PPM1M, KAT6A, MCTP2, CCDC88C, KDM2A, ARHGAP26, VNN2, SNX18, WIPF1,
MKRN1, FPR2, GIMAP8, EVI2B, ARAP2, PRKCB, EMB, ANKRD44, SMCHD1, TLR1, TLR8, INPP5D, PTPRJ, NLRP1, PARVG, DYRK1A, PCNX1, MEGF9, MNDA, TLR4, IL6R, IGF2R, SP110, IKZF1, GOLGA5P1,
VPS13B, STK10, BTN3A3, TLR2, PIK3CG, MYO1F, HAPSTR1, ARHGAP4, RIPOR2, STAT6, TLR6, PIK3AP1, ARHGAP27, ATXN7, FMNL1, APOL6, PPP4R3A, ARAP1, FYB1, SMCR8, NCKAP1L, ITGAL, JAK1, LYN, SYNE3,
NHSL2, C11orf21, RASSF2, TCP11L2, MBNL3, GPCPD1, PLCB2, LIPN, PIK3CD, SOS2, BTN3A1, SLC12A6, ZZEF1, DPYD, CYLD, PELI1, DDX60L, JAK2, IQGAP1, FCGR2C, APAF1, MEFV, RESF1, KLF13, NCOA4,
ALOX5, TRIM38, RBL2, SETX, PLXNC1, PRKCH, RNF149, SORL1, SAMD9, CFLAR, CYBB, GPR174, FGL2, BLTP1, KIAA0040, SUN2, IL16, ARHGEF1, DICER1, EPB41, STARD5, PIK3R5, LCP2, PARP8, TBC1D10C,
RCSD1, FCGR2B, GVINP1, FAM53B, IKZF3, IRAK3, NLRC4, ADAR, SMAP2, RELCH, ARHGAP30, AKAP13, TRAPPC10, ATP11B, SP140, OGT, KLF2, DOCK11, SH3BP2, AKNA, WASHC4, KDM4C, CD53, KLF3, BTLA,
CHD1, ATP2A3, SF3B1, ERBIN, RASSF3, CPPED1, SNRK, CTSS, ANKRD13A, VPS13C, PLEKHA2, CASP8, TRAF3IP3, CARD8, CDC42SE1, PSTPIP1, TAGAP, RELT, ADGRE4P, CTB-133G6.1, ITGA4, WDR26, GRK2, CMTM6, FGD3,
IL10RA, ADGRE3, FGR, CLEC7A, ARHGAP45, SPOPL, SP3, APBB1IP, P2RY13, USP15, DOCK8, ARHGAP25, NCF2, NIBAN1, RP11-564A8.8, SAMHD1, UBR2, TMC6, LILRA1, DOCK2, VCPIP1, LNPEP, IL17RA, STK38, RALGPS2,
JAML, MORC3, EVI2A, DPEP2, NLRC3, CD1D, GNA13, HLA-B, SSH2, FCN1, SP100, CFP, CYTIP, FCRL1, LRRK2, ITK, CD48, DDX17, TUT7, SIRPB2, CHST15, IL7R, FCRL3, TMEM71, CYTH4,
TNFRSF10C, DEF6, LCP1, MAP3K3, STK4, TRANK1, RICTOR, IL4R, CYTH1, AGO4, TEP1, NCOA2, HERC1, RASGRP2, CARD11, SMG1P2, BACH1, MARF1, CSF2RB, MBNL1, NOTCH2, HCLS1, FGD2, FLI1, NLRC5,
XPO6, KDM7A, RP11-686D22.10, ZBTB1, UTRN, BTG1, HECA, GRAPL, ITSN2, LYST, MXD1, TMC8, ATM, AOAH, RORA, ACAP2, AP000769.1, GBP2, MARCHF8, ADGRE5, OSBPL8, SEMA4D, THEMIS2, CR1

Gene list: MAP3K1 human kinase ARCHS4 coexpression
